Organism: Mus musculus
Source: Mouse Genome Informatics, Mammalian Phenotype annotations of single-gene genotypes

Genes whose perturbation gives this phenotype (3):
- Nkx2-1 (NK2 homeobox 1): Nkx2-1<tm1Shk>/Nkx2-1<tm1Shk> PMID:8557195
- Hap1 (huntingtin-associated protein 1): Hap1<tm1Xjl>/Hap1<tm1Xjl> PMID:12890790
- Nr5a1 (nuclear receptor subfamily 5, group A, member 1): Nr5a1<tm1Klp>/Nr5a1<tm1Klp> PMID:12727442

Phenotype: abnormal ventromedial hypothalamic nucleus morphology
any structural anomaly of a circumscript ovoid group of small neurons in the medial zone of the tuberal region of the hypothalamus delineated by a narrow, cell-sparse zone; this region regulates feeding, fear, thermoregulation and sexual activity
Identifier: MP:0020556
Synonyms: abnormal ventromedial nucleus of hypothalamus morphology
Parent terms: is a abnormal hypothalamic nucleus morphology
Child terms with annotated genes: abnormal ventromedial hypothalamic nucleus size (2)
